# PMC6547541-13059 2019 1713 MOESM2 ESM.xlsx-Eig DN-Unnamed 64

Organism: Homo sapiens
Source: Enrichr library Rummagene signatures
Set type: gene sets mined from supplementary tables of open-access papers
Resource: https://rummagene.com/

Labelled down (25):
WDR77, PMEL, SMO, TK1, SAMHD1, TNFRSF10C, RELB, TNFRSF10D, TCF3, SECTM1, WWC1, SP100, TARBP2, RIPK3, SPRY1, SP110, SLC25A37, SLC9A1, TNFRSF10B, TNFRSF10A, SMAD1, REEP6, TST, UBD, YAP1

Study: PMC6547541
